Organism: Mus musculus
Source: Gene Ontology annotations
Aspect: molecular function
Evidence codes: IEA electronic annotation; ISO sequence orthology; ISS sequence or structural similarity

Genes annotated directly (2):
- Rnaset2b: enables, IEA; ISS; ISO
- Rnaset2a: enables, IEA; ISS; ISO

GO term: ribonuclease T2 activity
Catalysis of the reaction: a ribonucleotidyl-ribonucleotide-RNA + H2O = a 3'-end 3'-phospho-ribonucleotide-RNA + a 5'-end dephospho-ribonucleoside-RNA + H+. This reaction is a two-stage endonucleolytic cleavage to nucleoside 3'-phosphates and 3'-phosphooligonucleotides with 2',3'-cyclic phosphate intermediates.
Identifier: GO:0033897
Synonyms: acid ribonuclease activity; acid RNase activity; base-non-specific ribonuclease activity; Escherichia coli ribonuclease I' ribonuclease PP2 activity; non-base specific ribonuclease activity; nonbase-specific RNase activity
Parent terms: is a RNA endonuclease activity; is a phosphorus-oxygen lyase activity
